# alopecia universalis

Organism: Rattus norvegicus
Source: Rat Genome Database disease ontology annotations
Evidence codes: ISO sequence orthology; ISS sequence or structural similarity

An alopecia characterized by the complete loss of hair on the scalp and body.

Genes annotated directly (3):
- Hr (HR, lysine demethylase and nuclear receptor corepressor): ISO from CTD; ISO from OMIM; ISO from ClinVar PMID:11966690; 1 more
- Il4 (interleukin 4): ISO PMID:20671941
- Rnu6atac (RNA, U6atac small nuclear): ISO from ClinVar PMID:25741868

Identifier: DOID:0050634
Synonyms: alopecia universalis congenita; ALUNC; generalized atrichia
Parent terms: is a autosomal recessive disease; is a alopecia
